# stomach mesenchyme

Organism: Mus musculus
Source: Alliance of Genome Resources curated wild-type expression
Aspect: anatomical structure

Genes expressed here (105):
- Lsp1 (lymphocyte specific 1): (TS20, RNA in situ) PMID:7706408
- Itga9 (integrin alpha 9): (TS24, immunohistochemistry) PMID:22654117
- Stra6 (stimulated by retinoic acid gene 6): (TS19, RNA in situ) PMID:9203140; (TS24, RNA in situ) PMID:9203140; 1 more
- Nkx3-2 (NK3 homeobox 2): (TS17, RNA in situ) PMID:11523821
- Cdh2 (cadherin 2): (TS23, immunohistochemistry) PMID:9240562
- Bmpr1b (bone morphogenetic protein receptor, type 1B): (TS19, RNA in situ) PMID:19660448
- Cxcr2 (C-X-C motif chemokine receptor 2): (TS21, immunohistochemistry) PMID:11444905
- Fgfr1 (fibroblast growth factor receptor 1): (TS20, RNA in situ) PMID:1315677; (TS24, RNA in situ) PMID:1315677
- Kit (Kit proto-oncogene receptor tyrosine kinase): (TS19, immunohistochemistry) PMID:7537375; (TS25, immunohistochemistry) PMID:28454120; 3 more
- Hoxc5 (homeobox C5): (TS20, RNA in situ) PMID:1976088
- Pcdh19 (protocadherin 19): (TS20, RNA in situ) PMID:16682261
- Arf6 (ARF GTPase 6): (TS21, RNA in situ) PMID:21069828
- Daam2 (dishevelled associated activator of morphogenesis 2): (TS17, RNA in situ) PMID:15533824
- Isl1 (ISL1 transcription factor, LIM/homeodomain): (TS20, immunohistochemistry) PMID:21220053; (TS19, immunohistochemistry) PMID:21220053; 2 more
- Meis2 (Meis homeobox 2): (TS21, RNA in situ) PMID:9337137
- Notch4 (notch 4): (TS21, RNA in situ) PMID:15882997
- Gpc6 (glypican 6): (TS21, RNA in situ) PMID:10480909
- Grem1 (gremlin 1, DAN family BMP antagonist): (TS19, RNA in situ) PMID:19660448; (TS24, RNA in situ) PMID:19877272
- Foxm1 (forkhead box M1): (TS21, immunohistochemistry) PMID:21270518
- Hmgn1 (high mobility group nucleosomal binding domain 1): (TS20, immunohistochemistry) PMID:16382150
- Meox2 (mesenchyme homeobox 2): (TS19, RNA in situ) PMID:9118475
- Rara (retinoic acid receptor, alpha): (TS21, RNA in situ) PMID:10842077
- Nrg1 (neuregulin 1): (TS22, RNA in situ) PMID:8095334
- Ntf3 (neurotrophin 3): (TS23, knock-in reporter) PMID:20387078; (TS21, knock-in reporter) PMID:20387078; 2 more
- Id2 (inhibitor of DNA binding 2): (TS19, RNA in situ) PMID:8922523; (TS17, RNA in situ) PMID:8922523; 1 more
- Ccn2 (cellular communication network factor 2): (TS22, RNA in situ) PMID:12712324; (TS24, RNA in situ) PMID:12712324
- Sdc2 (syndecan 2): (TS21, immunohistochemistry) PMID:8187643
- Ano6 (anoctamin 6): (TS22, RNA in situ) PMID:18729231
- Id1 (inhibitor of DNA binding 1, HLH protein): (TS22, RNA in situ) PMID:8922523; (TS19, RNA in situ) PMID:8922523; 1 more
- Ptch1 (patched 1): (TS22, RNA in situ) PMID:9858693
- Gata4 (GATA binding protein 4): (TS20, knock-in reporter) PMID:30530745
- Alk (anaplastic lymphoma kinase): (TS24, immunohistochemistry) PMID:16458083; (TS23, immunohistochemistry) PMID:16458083; 2 more
- Acvr1 (activin A receptor, type 1): (TS20, RNA in situ) PMID:7577669
- Mdk (midkine): (TS22, immunohistochemistry) PMID:7867507
- Ptn (pleiotrophin): (TS22, immunohistochemistry) PMID:7867507
- Acta2 (actin alpha 2, smooth muscle, aorta): (TS22, immunohistochemistry) PMID:28454120; (TS22, immunohistochemistry) PMID:19660448; 2 more
- Hoxb4 (homeobox B4): (TS20, RNA in situ) PMID:2463210
- Aimp1 (aminoacyl tRNA synthetase complex-interacting multifunctional protein 1): (TS18, RNA in situ) PMID:10878614
- Crabp1 (cellular retinoic acid binding protein I): (TS17, RNA in situ) PMID:1333403; (TS20, RNA in situ) PMID:1966045
- Fn1 (fibronectin 1): (TS20, immunohistochemistry) PMID:8937746
- Col4a1 (collagen, type IV, alpha 1): (TS20, RNA in situ) PMID:8359228
- Notch1 (notch 1): (TS21, RNA in situ) PMID:15882997
- Adamts10 (ADAM metallopeptidase with thrombospondin type 1 motif 10): (TS23, RNA in situ) PMID:15355968; (TS25, RNA in situ) PMID:15355968
- Mycn (Mycn proto-oncogene, bHLH transcription factor): (TS19, RNA in situ) PMID:8404543; (TS17, RNA in situ) PMID:8404543
- Six2 (sine oculis-related homeobox 2): (TS17, RNA in situ) PMID:19660448; (TS17, immunohistochemistry) PMID:9551859; 2 more
- Pecam1 (platelet/endothelial cell adhesion molecule 1): (TS21, immunohistochemistry) PMID:32878924
- Cyp26a1 (cytochrome P450, family 26, subfamily a, polypeptide 1): (TS20, RNA in situ) PMID:10354487
- Notch2 (notch 2): (TS21, RNA in situ) PMID:15882997; (TS21, RNA in situ) PMID:32878924
- Hoxb6 (homeobox B6): (TS19, RNA in situ) PMID:8104549
- Neo1 (neogenin): (TS24, RNA in situ) PMID:9441666; (TS20, RNA in situ) PMID:9441666; 1 more
- Wnt5a (WNT family member 5A): (TS22, RNA in situ) PMID:11429295; (TS21, RNA in situ) PMID:32878924; 2 more
- Pdgfra (platelet derived growth factor receptor, alpha polypeptide): (TS21, immunohistochemistry) PMID:32878924; (TS24, RNA in situ) PMID:9486531
- Rspo3 (R-spondin 3): (TS21, RNA in situ) PMID:32878924
- Nid1 (nidogen 1): (TS20, RNA in situ) PMID:8359228
- Adra2a (adrenergic receptor, alpha 2a): (TS19, RNA in situ) PMID:22266179
- Tgfbr2 (transforming growth factor, beta receptor II): (TS22, RNA in situ) PMID:8541216
- Eya1 (EYA transcriptional coactivator and phosphatase 1): (TS22, RNA in situ) PMID:9006082
- Tcf21 (transcription factor 21): (TS22, RNA in situ) PMID:9733105; (TS21, RNA in situ) PMID:9545521; 1 more
- Arnt (aryl hydrocarbon receptor nuclear translocator): (TS23, RNA in situ) PMID:12502753
- Axin2 (axin 2): (TS21, RNA in situ) PMID:32878924
- Rdh10 (retinol dehydrogenase 10 (all-trans)): (TS22, RNA in situ) PMID:17849458
- Foxl1 (forkhead box L1): (TS20, RNA in situ) PMID:8674414
- Ano1 (anoctamin 1, calcium activated chloride channel): (TS22, RNA in situ) PMID:18729231
- Ptch2 (patched 2): (TS22, RNA in situ) PMID:9858693
- Barx1 (BarH-like homeobox 1): (TS22, immunohistochemistry) PMID:26057579; (TS19, RNA in situ) PMID:22266179; 4 more
- Fst (follistatin): (TS20, RNA in situ) PMID:7821227; (TS21, RNA in situ) PMID:7821227
- Col1a1 (collagen, type I, alpha 1): (TS24, immunohistochemistry) PMID:8853993
- Daam1 (dishevelled associated activator of morphogenesis 1): (TS17, RNA in situ) PMID:15533824
- Bmp4 (bone morphogenetic protein 4): (TS20, RNA in situ) PMID:19660448; (TS21, RNA in situ) PMID:32878924; 3 more
- Tgfb2 (transforming growth factor, beta 2): (TS17, RNA in situ) PMID:1373953
- Tmem26 (transmembrane protein 26): (TS19, RNA in situ) PMID:21980401
- Hoxb5 (homeobox B5): (TS20, RNA in situ) PMID:2458220; (TS20, immunohistochemistry) PMID:1353982
- Pde3a (phosphodiesterase 3A, cGMP inhibited): (TS25, immunohistochemistry) PMID:28454120; (TS22, immunohistochemistry) PMID:28454120
- Dmd (dystrophin, muscular dystrophy): (TS23, RNA in situ) PMID:1429837; (TS22, RNA in situ) PMID:1429837
- Wnt5b (WNT family member 5B): (TS19, RNA in situ) PMID:18364260; (TS21, RNA in situ) PMID:32878924
- Rspo1 (R-spondin 1): (TS21, RNA in situ) PMID:32878924
- Vim (vimentin): (TS20, RT-PCR) PMID:15809042
- Tbx3 (T-box 3): (TS20, RNA in situ) PMID:8853987
- Fgf10 (fibroblast growth factor 10): (TS17, RNA in situ) PMID:14697353; (TS24, RNA in situ) PMID:29031500; 4 more
- Col6a1 (collagen, type VI, alpha 1): (TS24, immunohistochemistry) PMID:8853993
- Aldh1a2 (aldehyde dehydrogenase family 1, subfamily A2): (TS26, RNA in situ) PMID:9106168; (TS17, RNA in situ) PMID:11744377; 1 more
- Jag1 (jagged 1): (TS21, RNA in situ) PMID:32878924
- Serpinh1 (serine (or cysteine) peptidase inhibitor, clade H, member 1): (TS22, immunohistochemistry) PMID:9880238
- Tbx2 (T-box 2): (TS20, RNA in situ) PMID:8853987
- Fgf7 (fibroblast growth factor 7): (TS22, RNA in situ) PMID:7655084; (TS24, RNA in situ) PMID:7655084
- Extl3 (exostosin-like glycosyltransferase 3): (TS19, RNA in situ) PMID:14618397
- Tead3 (TEA domain family member 3): (TS23, RNA in situ) PMID:9671946
- Pdgfrb (platelet derived growth factor receptor, beta polypeptide): (TS20, RNA in situ) PMID:8018985
- Krit1 (KRIT1, ankyrin repeat containing): (TS24, RNA in situ) PMID:12204286; (TS22, RNA in situ) PMID:12204286; 1 more
- Hoxb8 (homeobox B8): (TS20, RNA in situ) PMID:8096483
- Id3 (inhibitor of DNA binding 3): (TS17, RNA in situ) PMID:8922523; (TS19, RNA in situ) PMID:8922523; 1 more
- Tacc1 (transforming, acidic coiled-coil containing protein 1): (TS22, immunohistochemistry) PMID:16496324; (TS21, immunohistochemistry) PMID:16496324
- Hoxa5 (homeobox A5): (TS20, RNA in situ) PMID:2891502
- Lamb1 (laminin B1): (TS20, RNA in situ) PMID:8359228
- Lama1 (laminin, alpha 1): (TS23, immunohistochemistry) PMID:18418846; (TS20, RNA in situ) PMID:8359228
- Foxf1 (forkhead box F1): (TS21, RNA in situ) PMID:9486531; (TS24, RNA in situ) PMID:9486531; 1 more
- Ano3 (anoctamin 3): (TS22, RNA in situ) PMID:18729231
- Svep1 (sushi, von Willebrand factor type A, EGF and pentraxin domain containing 1): (TS24, immunohistochemistry) PMID:22654117
- Lamc1 (laminin, gamma 1): (TS20, RNA in situ) PMID:8359228
- Foxp1 (forkhead box P1): (TS24, immunohistochemistry) PMID:14516685
- Pbx1 (pre B cell leukemia homeobox 1): (TS21, immunohistochemistry) PMID:11118899; (TS19, immunohistochemistry) PMID:11118899
- Gtf2ird1 (general transcription factor II I repeat domain-containing 1): (TS19, immunohistochemistry) PMID:12971990
- Rarb (retinoic acid receptor, beta): (TS21, RNA in situ) PMID:10842077; (TS19, RNA in situ) PMID:10842077
- Gdnf (glial cell line derived neurotrophic factor): (TS22, RNA in situ) PMID:8808409
- Foxp2 (forkhead box P2): (TS24, immunohistochemistry) PMID:14516685

Further genes annotated to more specific terms (6):
Arf4 Gpx2 Gpx7 Nkx2-5 Sox9 Spire2

Identifier: EMAPA:17022
Parent terms: is a foregut mesenchyme; part of stomach
Child terms with annotated genes: stomach glandular region mesenchyme (2); stomach proventricular region mesenchyme (1); stomach pyloric region mesenchyme (8); stomach fundus mesenchyme (3)
